Organism: Homo sapiens
Source: Harmonizome dataset HPO Gene-Disease Associations
Set type: phenotype
Association: gene-phenotype associations by mapping disease genes to disease phenotypes
Measurement: association by data aggregation

Genes (116):
A2ML1, ACVR1, ANKRD11, ATP7A, B3GALT6, B3GAT3, B4GALT7, BAZ1B, BCOR, BMPR1B, BRAF, CANT1, CHRNA1, CHRND, CHRNG, CHSY1, CLIP2, COL11A2, COL2A1, COLEC11, CYP26B1, DHODH, DLL3, ELN, ESCO2,
EVC, EVC2, EXT1, EXT2, FBLN1, FGF10, FGF16, FGF9, FGFR1, FGFR2, FGFR3, FKRP, FLNA, FLNB, FNBP4, GDF3, GDF5, GDF6, GSC, GTF2I, GTF2IRD1, HDAC8, HES7, HGD, HOXA11,
HOXA13, HOXD13, IHH, IL1RN, KANSL1, KAT6B, KRAS, LIMK1, LRP4, MASP1, MEOX1, MIPOL1, MKKS, MMP14, MMP2, MYH3, NIPBL, NOG, NRAS, OFD1, PAX3, PCNT, PIEZO2, PITX1, POR,
PTCH1, PTCH2, PTDSS1, PTH1R, PTPN11, PUF60, RAD21, RAF1, RAPSN, RBM8A, RECQL4, RFC2, RIPK4, RIT1, ROR2, SALL1, SALL4, SETBP1, SF3B4, SLC35D1, SLCO5A1, SMAD4, SMC1A, SMC3, SMOC1,
SOS1, SOX2, SUFU, SULF1, TBL2, TBX22, TBX5, TBX6, TFAP2A, TFAP2B, TNNI2, TNNT3, TPM2, TWIST1, WNT7A, XYLT1

Set: synostosis of joints
The abnormal fusion of neighboring bones across a joint. (Human Phenotype Ontology, HP_0100240)
Link: http://compbio.charite.de/hpoweb/showterm?id=HP:0100240
